Gene list: akap5
Organism: Homo sapiens
Source: Harmonizome dataset GeneRIF Biological Term Annotations
Set type: biological term
Association: gene-biological term associations from literature-supported statements describing functions of genes
Measurement: association by literature curation
A kinase (PRKA) anchor protein 5. The A-kinase anchor proteins (AKAPs) are a group of structurally diverse proteins, which have the common function of binding to the regulatory subunit of protein kinase A (PKA) and confining the holoenzyme to discrete locations within the cell. This gene encodes a member of the AKAP family. The encoded protein binds to the RII-beta regulatory subunit of PKA, and also to protein kinase C and the phosphatase calcineurin. It is predominantly expressed in cerebral cortex and may anchor the PKA protein at postsynaptic densities (PSD) and be involved in the regulation of postsynaptic events. It is also expressed in T lymphocytes and may function to inhibit interleukin-2 transcription by disrupting calcineurin-dependent dephosphorylation of NFAT. [provided by RefSeq, Jul 2008] (NCBI Entrez Gene Database, 9495)

Genes (2):
AKAP5, ADRB1
